# ABBV-744

Organism: Homo sapiens
Source: Probes & Drugs

Targets (5):
- BRD2 (bromodomain containing 2): inhibitor; biochemical pActivity 8.34
- BRD3 (bromodomain containing 3): inhibitor; biochemical pActivity 8.58
- BRD4 (bromodomain containing 4): inhibitor; biochemical pActivity 8.34; cellular pActivity 6.92
- BRDT (bromodomain testis associated): inhibitor; biochemical pActivity 8.81
- KCNH2 (potassium voltage-gated channel subfamily H member 2): cellular pActivity 5.53
